Organism: Homo sapiens
Source: ChEA3 tissue library, innate immunity
Content: genes co-expressed with the factor in samples of this tissue

Co-expressed genes (300):
AC006042.8, MED12L, AC092798.2, ARRDC5, RFESD, YY1P1, MAP2K4P1, APOBEC3G, AC007790.4, SACK1D, NR2E3, RP11-417N10.5, NDUFA3P2, RP4-742C19.12, SLC25A39P2, TRAJ39, OFD1P5Y, TRAV34, RP11-777B9.4, AC005077.8, PRAMEF20, RP11-856M7.8, RP11-63N3.2, NUTF2P5, GS1-259H13.7,
SNRPCP19, CRIPTOP6, TRAV26-2, GPR149, TRBJ1-1, CTD-2561J22.1, TRAJ37, FAM86KP, C16orf78, WDR82P1, APOOP5, CRTAM, RPSAP10, GOLGA2P6, AC079305.5, HERC2P7, TRAT1, RP11-618P13.1, SEPTIN14P8, TIGIT, ZBED2, ATP5F1CP1, AC007000.10, NRBF2P5, TTF2,
RP11-1G11.2, NPM1P19, AC018463.4, RPL26P35, RP11-545M17.3, RP11-571F15.2, TRBJ1-3, PRKCQ, KRABD3, AC024937.6, RP11-252P18.1, RP11-305B6.1, SEPTIN14P19, PRPSAP2, RAET1G, TRBV7-3, TAS2R64P, TRBJ1-6, VCAM1, TSPAN13, GAPDHP24, ITGA4, GPR19, TRAV21, EBLN2,
TRBJ1-4, EPHA6, ANO3, SLC15A4, CTD-2218G20.1, AC017083.2, TRBJ1-2, TRGV10, GRHL3, FAM177B, WNT10A, AAGAB, FOXP3, GABRR3, BX255923.2, BSPRY, BPIFB9P, CARD11, BICDL1, AC092835.2, RPS26P8, CYP2F1, GPKOW, RP4-778K6.1, PSMC1P11,
PLAC8, PAG1, RP11-69H7.2, NGLY1, RPL7AP34, CDC14A, EXOSC10, SCT, TLR7, L3MBTL3, CIB2, SLC12A3, EEF1A1P26, RPL23AP24, CD2AP, HNRNPKP3, SOX15, NUCLEOLINP1, TRGJ1, TRGJ2, TRAJ31, NEURL4, NMB, TXNDC5, PIK3CG,
WARS1P1, RPS7P11, POLR3A, AC013264.1, SELL, FCHSD2, APOH, ITGAL, IRF8, AC008694.2, GNG8, HOXB3, RP11-1079J22.1, IDH3A, FAS, RP11-493L12.6, HRNR, HMGB1P17, MST1L, SPDYE4, TTC5, IFNLR1, TRAF4, SLC7A5P1, DUTP6,
GARIN2, GRAMD1B, GALNT3, ZFP3, RP1-168P16.3, DDX47, SLC25A47P1, POC5, HERPUD1, RPS6KA4, PIK3CD, RPL4P1, CTD-2501B8.5, ASB2, NKG7, MIS12, SIDT1, SAP130, ARHGAP42, IL18R1, RABGAP1L, OFD1, ARMCX6, AKNA, ERLN,
GLT1D1, PRSS16, ZSCAN2, DCK, BMS1P8, HOXB4, KLRC1, SMARCD1, TSEN15, TTC32, SEC61B, RUBCN, RP11-114H23.3, ACTMAP, SEC24B, FYTTD1, CXCR3, CXorf65, TNFRSF9, PROB1, MTOR, TRIM22, SMPD3, MAB21L2, AC019050.1,
SSTR3, SMG8, ADRB3, MAP2K6, PTBP1, ZNF852, SLC32A1, SHISA3, CEP76, POLB, RPS24P17, RP11-646D13.1, URGCP-MRPS24, RUNX2, MARS1, IFI16, CPLX1, IKZF1, PMS2P5, RP11-366M4.11, GPR171, ADAR, ASF1A, TAF6L, C5orf34,
CD96, RHEX, C3orf49, RP11-717K11.2, TEX22, MEP1B, SAE1, NECTIN1, DESI2, PNOC, QNG1, INTS8, MPZL3, TMEM161A, FIGNL1, CFAP119, TTC39A, CLIC3, AC018755.16, NRDC, ERN1, CCDC142, SIRAL2, EXOSC9, FAM86EP,
AC008984.6, CTBP2P6, RP11-317N8.4, USP19, NUP205, CYP2F2P, MED30, TMEM267, CLPS, SLC9C2, CARMIL2, CYCS, SRGAP2, NUFIP1, MON1A, TSEN54, SEPTIN1, ELOA, OTULIN, NHLRC4, SLC37A1, NLRP2, RP3-467N11.2, MNAT1, SUB1,
NOL11, TBC1D4, JADE3, GABRR1, FHIP1A, DRD4, RP1-302G2.5, SLC7A6, ERICH3, RP11-134G8.6, RAMP2, EXOSC1, PPM1J, IRAK4, HMCES, SFMBT2, LIMD1, ZNF407, ACAD8, JAML, HMGN4, FABP5P1, MRPS31, SPAG6, MIGA2

Transcription factor: HOXB2 (homeobox B2)
